Organism: Sus scrofa
Source: Gene Ontology annotations
Aspect: cellular component
Evidence codes: IEA electronic annotation

Genes annotated directly: located in, IEA (8):
GKN2 FAP KCNQ1 ITGA1 CLRN1 HFE ITGA2 TF

Further genes annotated to more specific terms (207):
LOC100737875 FRMPD2 AQP1 FXYD5 MYO1A LPO INPPL1 SLC26A5 SLC22A7 LOC100153359 SLC6A13 AQP3 SLC16A10 MLC1 CD81 TFRC ALPK2 CNNM4 SLC10A1 MYO1C DSTYK LOC106505329 SLC22A1 ABCC10 SLC7A8
EPPK1 PKD2 KCNJ16 SLC19A1 SLC29A4 LOC110255291 ATP1A1 ERBB2 SLCO4A1 LOC110255845 SLCO6A1 SCTR CLCNK SLC16A6 SLC4A4 CLCN2 SLC2A9 SLC4A11 SLC23A1 SLC27A5 SLC9A1 TACSTD2 SLC46A1 SLC4A10 CA11
BEST1 SLC16A3 SLCO2A1 PDZD11 SLC22A2 SLC16A12 NKD2 SLCO5A1 FXYD4 ABCC3 CDH17 PDPN CADM1 LOC100514700 LOC100513779 FLOT2 CLDN1 EPCAM CLCA2 IQGAP1 SLC6A12 LIN7B LOC100738425 ATP1B3 CTNNB1
EGFR ABCC5 SLC12A2 LOC102167784 SLCO1C1 LEPR TRPC4 SLC17A5 PALM PLPP3 ANK2 SLC29A2 ERBB3 RHCG SLC27A1 LOC100514149 SLC5A3 SLC16A8 LIN7C BSND TLR9 CLDN8 SLC22A5 SLC26A11 SLC39A8
SLC51A SLCO2B1 ITGA3 SLC43A2 TEK SLC40A1 TGFA CLASP1 OTOF SLC16A5 SLC22A4 SLC6A6 SLC31A1 ERBIN CALHM3 SLC26A1 HEPH VANGL2 ERBB4 SLC2A1 ORAI1 SLC23A2 UMOD RHBG SLC9B2
CDH2 LOC100518860 SLC29A1 DIO1 CALHM1 SLC4A1 LDLRAP1 LOC100156854 AQP4 A0A287AXL4 C5AR1 SLC4A9 DSP ATP2B1 SLC22A12 SLC22A8 NUMB SLCO3A1 CFTR ENPP1 NEDD9 AQP2 AQP8 RAB17 SLC22A3
VSIG1 TSHR LOC100737764 CNNM2 AURKA LIN7A MEGF11 FLOT1 SLCO4C1 DLG1 STX4 PKD1 ANXA1 SLC4A5 PTPRQ LOC100517850 MET BSG MTTP SLC26A6 AQP5 CD44 SLC4A7 SLC4A8 SLC38A1
ATP2C2 ANK3 C5AR2 ADCY8 SLC35G1 NOD2 SCARB1 SLC51B SLC4A2 SLC41A1 SLC39A14 SLC16A7 ATP1B1 PHLDB1 SLC22A6 KCNJ10 ABCC6 SLC14A1 ABCA8 STX2 CHRM3 PHLDB2 ATP7B SHROOM4 ABCC1
SLC39A5 SLC5A6 LOC100152536 CXADR KCNJ4 SLC26A7 SCRIB

GO term: basal part of cell
The region of a cell situated near the base. For example, in a polarized epithelial cell, the basal surface rests on the basal lamina that separates the epithelium from other tissue.
Identifier: GO:0045178
Parent terms: is a cellular anatomical structure
Child terms with annotated genes: basal plasma membrane (205); basal cortex (4); basolateral part of cell (1)
